# positive regulation of cholesterol metabolic process

Organism: Sus scrofa
Source: Gene Ontology annotations
Aspect: biological process
Evidence codes: IEA electronic annotation

Any process that increases the rate, frequency, or extent of cholesterol metabolism, the chemical reactions and pathways involving cholesterol, cholest-5-en-3 beta-ol, the principal sterol of vertebrates and the precursor of many steroids, including bile acids and steroid hormones.

Genes annotated directly (3):
- APOE (apolipoprotein E): involved in, IEA
- CES1 (carboxylesterase 1): involved in, IEA
- STARD4 (StAR related lipid transfer domain containing 4): involved in, IEA

Further genes annotated to more specific terms (6):
ABCG4, FGF1, PAQR3, SCAP, SREBF1, SREBF2

Identifier: GO:0090205
Parent terms: is a positive regulation of steroid metabolic process; is a positive regulation of small molecule metabolic process; is a regulation of cholesterol metabolic process
Regulates: positively regulates cholesterol metabolic process
Child terms with annotated genes: positive regulation of cholesterol biosynthetic process (6)
